Organism: Homo sapiens
Source: Gene Ontology annotations
Aspect: biological process
Evidence codes: IBA biological aspect of ancestor; IDA direct assay

Genes annotated directly (2):
- COG5 (component of oligomeric golgi complex 5): acts upstream of or within, IDA PMID:9792665
- GOSR1 (golgi SNAP receptor complex member 1): involved in, IBA

GO term: inter-Golgi cisterna vesicle-mediated transport
The directed movement of substances from one Golgi cisterna to another, mediated by small transport vesicles.
Identifier: GO:0048219
Synonyms: inter-Golgi cisterna transport
Parent terms: is a intra-Golgi vesicle-mediated transport
